microRNA set: GO0005652 nuclear lamina
Species: Mus musculus
Database: miEAA, miRWalk GO mature

microRNAs (1):
mmu-miR-15a-5p
